Set: abnormal ureter morphology
Species: Mus musculus (genes given as human orthologs)
Database: Harmonizome dataset MPO Gene-Phenotype Associations
Description: any structural anomaly of the tube that conducts the urine from the renal pelvis to the bladder (Mammalian Phenotype Ontology, MP_0000534)
Link: http://www.informatics.jax.org/searches/Phat.cgi?id=MP:0000534
Set type: phenotype
Association: gene-phenotype associations from phenotyping studies of knockout mice
Measurement: association by various assays depending on phenotype

Genes (116):
PAX2, GNE, LEPR, INS, AGTR2, INVS, PDGFRA, GPC3, LAMA5, DNAH5, AVPR2, BMP5, GDNF, DNM2, SPTB, EMX2, PTGS2, GFRA1, AGT, CCDC39, CDKN1C, CHRM3, LRP2, WWTR1, RET,
LHX1, IMPA2, NEU1, APRT, UOX, SGSH, SLC2A9, DYM, BMP4, ILK, PORCN, NFAT5, SLC12A1, NEDD4L, TSHZ3, ATP6V0A4, KCNJ1, VAMP8, MET, MEGF8, CHRNA3, SLC7A9, FGF7, REN, UPK2,
ESRRG, HTR3A, HOXA13, CTNNBIP1, EYA1, AXIN1, FOXD2, SIX1, TFCP2L1, HIVEP3, LZTS2, ID2, CRIM1, SCARB2, TNS1, NDST1, SESTD1, DACT1, FMN1, BMPR2, CLDN4, HSPA4L, NFIA, PSAP, LAMC1,
FSTL1, DNAH11, FGF10, FAIM2, AGA, SOX9, DLG1, CXCR4, GATA2, BSND, UPK3A, MMP14, ROBO2, XYLT2, TBX18, ACE, AQP2, LGMN, TIMP3, CNTRL, MYH11, DLG5, MMP17, SALL1, ANP32B,
SPRY1, GDF11, LRP4, ITGA8, GREM1, DCN, BMP7, CLEC6A, ADAMTS1, ZBTB14, UMOD, ROBO1, TGFB2, FOXD1, SLIT2, FOXC1
